# polydactyly, postaxial, type A8

Organism: Homo sapiens
Source: GenCC gene-disease validity submissions

Genes (1):
- GLI1 (GLI family zinc finger 1): limited (unknown, Labcorp Genetics (formerly Invitae)) PMID:31549748; strong (autosomal recessive, PanelApp Australia) PMID:30620395 PMID:31549748

Identifier: MONDO:0029130
